Negative Regulation of RNA Biosynthetic Process (GO:1902679)
Homo sapiens, Enrichr library GO Biological Process 2026

Set type: genes annotated to a Gene Ontology biological process
Resource: http://www.geneontology.org/

Genes (492):
ACTRT1 AHR AICDA ALX1 APOBEC3A APOBEC3B APOBEC3C APOBEC3D APOBEC3F APOBEC3G APOBEC3H ARID4A ARID5A ARID5B ASCL1 ATF5 ATF7IP ATOH8 ATP8B1 ATXN1 BAHD1 BAP1 BASP1 BCL3 BCL6
BCL7A BCLAF1 BCOR BCORL1 BEND5 BHLHE40 BHLHE41 BIRC5 BMAL1 BMI1 BMP2 BMP4 BMP7 BRCA1 BRD7 BRMS1 BTAF1 CALCA CALR CAPN3 CBFA2T2 CBFA2T3 CBX2 CBX3 CBX4
CBX5 CBX6 CBX7 CBX8 CBY1 CCAR2 CCDC85B CD38 CDK5 CDK5R1 CDKN2A CEBPA CENPF CHD3 CHD4 CHD8 CIART CIC CIPC CIRSR CITED1 CITED2 CLOCK CNOT7 COMMD7
CREB3L1 CREBZF CRY1 CRY2 CRYAB CSF2 CTBP1 CTBP2 CTCF CTNNB1 DAB2IP DACH1 DAXX DDIT3 DEAF1 DEDD2 DEPDC1 DKK3 DMAP1 DMBX1 DNMT3A DNMT3L E2F1 E2F4 E2F5
E2F6 EED EHMT1 EID1 EID2 EID2B ELF2 ELF3 ENO1 EPC1 EREG ERN2 ESX1 EZH2 FCN3 FERD3L FOXD1 FOXG1 FOXK1 FOXK2 FOXL2 FOXM1 FOXN3 FOXO1 FOXP1
FOXP2 FOXP3 FOXP4 GAS6 GATA3 GATA6 GATAD2A GATAD2B GCLC GFI1 GLI3 GLIS2 GMNN GZF1 HDAC1 HDAC10 HDAC2 HDAC3 HDAC5 HDAC6 HDAC9 HES1 HEXIM2 HEY1 HEY2
HEYL HHEX HIC2 HINFP HMBOX1 HMGA1 HMGA2 HMGB2 HMX1 HNF4A HNRNPK HNRNPL HOXA7 HSPA8 ID1 ID2 ID3 ID4 IFI16 IFNA2 IFNG IFNL1 IKZF1 IKZF4 IL4
ILF3 ING4 INPP5K IRF1 JPH2 JUN KAT5 KAT6A KAT6B KAT8 KCTD1 KCTD15 KDM1A KDM2B KDM4A KDM5B KDM5C KDM8 KHDRBS1 KLF10 KLF4 KMT5A L3MBTL1 L3MBTL2 L3MBTL3
L3MBTL4 LANCL2 LBH LDB1 LEF1 LHX1 LHX9 LIMD1 LIMS1 LIN37 LIN52 LIN54 LIN9 LOXL2 LOXL3 MAEL MAGEL2 MAP3K10 MAX MBD1 MBD2 MBD3 MBTD1 MDFI MDFIC
MDFIC2 MDM2 MDM4 MECOM MECP2 MEN1 MESP1 MGA MIDEAS MLX MLXIPL MSX2 MTA1 MTA2 MTA3 MTERF3 MYB MYBBP1A NAB1 NACC1 NACC2 NCOR1 NCOR2 NDUFA13 NFIL3
NIBAN2 NKAP NKRF NKX2-1 NKX2-5 NKX3-1 NKX6-2 NMNAT1 NONO NOTCH1 NPAS1 NR0B1 NR0B2 NR1D1 NR1D2 NR1H2 NR1I2 NR3C1 NRG1 PA2G4 PARP1 PASD1 PATZ1 PAX2 PAX9
PBXIP1 PCGF1 PCGF2 PCGF6 PDCD4 PDGFB PER1 PER2 PEX14 PFDN5 PHB1 PHB2 PHC1 PHC2 PHC3 PHF12 PIAS4 PLCB1 PML POU2F1 POU3F3 PPARD PPARG PPM1F PRAME
PRDM11 PRDM16 PRDM5 PRICKLE1 PRMT6 PROX1 PSPC1 PTPRK QARS1 RARA RB1 RBAK RBBP4 RBBP7 RBFOX2 RBL1 RBL2 RBM15 RBM15B RBPJ RCOR1 RCOR2 RCOR3 RELA REST
RFX3 RING1 RIOX1 RIPPLY1 RLIM RNF2 RORB RPS6KA5 RRP8 RSF1 RUNX1T1 RUNX2 RYBP SALL1 SAMD11 SAMD7 SAP18 SBNO2 SCMH1 SCML1 SCML2 SCML4 SET SETDB2 SFMBT1
SFMBT2 SFPQ SFRP1 SFRP2 SHC1 SIN3A SIRT1 SIRT2 SIX3 SIX4 SKP1 SMAD2 SMAD4 SMARCA2 SMARCA4 SMARCC2 SMARCE1 SMURF2 SMYD1 SMYD2 SMYD3 SNW1 SNX6 SOX13 SOX14
SOX18 SOX7 SOX8 SOX9 SP100 SP3 SPEN SPI1 SPINDOC STRN3 SUDS3 SUMO1 SUMO4 SUV39H1 SUV39H2 TAF7 TBR1 TBX2 TBX20 TBX21 TBX22 TBX3 TCEAL7 TCF7L2 TFAP2A
TFAP2B TFAP4 TFDP1 TFDP2 TGFB1 THAP7 THRA TIMELESS TLE1 TLE2 TLE5 TMPRSS6 TNF TNP1 TP53 TP63 TRAF6 TRERF1 TRIB3 TRIM28 TRIM33 TSC22D4 TSHZ3 TWIST1 TWIST2
UBE2I UIMC1 VDR VGLL4 WNT4 WNT5A WT1 WWP1 WWP2 XCL1 XRCC5 XRCC6 YAF2 YWHAQ ZBED6 ZBTB14 ZBTB16 ZBTB18 ZBTB21 ZBTB33 ZBTB38 ZBTB4 ZBTB7A ZC3H8 ZEB1
ZFPM2 ZFTA ZGPAT ZHX1 ZHX2 ZHX3 ZIC2 ZKSCAN3 ZMYM2 ZMYND11 ZMYND15 ZNF12 ZNF148 ZNF174 ZNF217 ZNF219 ZNF224 ZNF24 ZNF253 ZNF256 ZNF281 ZNF282 ZNF318 ZNF350 ZNF396
ZNF397 ZNF423 ZNF425 ZNF438 ZNF503 ZNF540 ZNF541 ZNF568 ZNF639 ZNF658 ZNF703 ZNF706 ZNF746 ZNF777 ZNF827 ZP3 ZSCAN10
